Organism: Mus musculus
Source: Gene Ontology annotations
Aspect: biological process
Evidence codes: ISO sequence orthology

Genes annotated directly (1):
- Pax6 (paired box 6): involved in, ISO

Further genes annotated to more specific terms (10):
Cntnap2, D130043K22Rik, Foxp2, Htt, Neurog1, Nrxn1, Nrxn2, Shank3, Stra6, Tifab

GO term: learned vocalization behavior or vocal learning
Vocalisation behavior that is the result of learning, or the process by which new vocalizations are learned.
Identifier: GO:0098598
Parent terms: is a learning or memory
Child terms with annotated genes: vocal learning (8); learned vocalization behavior (2)
